Disease: mandibuloacral dysplasia type A lipodystrophy
Species: Rattus norvegicus
Database: Alliance of Genome Resources disease annotations
Description: A mandibuloacral dysplasia that has material basis in homozygous or compound heterozygous mutation in the gene encoding lamin A/C (LMNA) on chromosome 1q22 and that is characterized by growth retardation, craniofacial anomalies with mandibular hypoplasia, skeletal abnormalities with progressive osteolysis of the distal phalanges and clavicles, and pigmentary skin changes. The lipodystrophy is characterized by a marked acral loss of fatty tissue with normal or increased fatty tissue in the neck and trunk.
Identifier: DOID:0081128
Synonyms: Craniomandibular Dermatodysostosis; lipodystrophy type A associated with mandibuloacral dysplasia; MADA; mandibuloacral dysplasia with type A lipodystrophy; mandibuloacral dysplasia with type A lipodystrophy, atypical
Parent terms: is a mandibuloacral dysplasia; is a lipodystrophy; is a Acro-Osteolysis
Evidence codes: IEA electronic annotation

Associated genes (1):
- Lmna (lamin A/C): implicated via orthology, IEA based on LMNA (Hsa)
